PMC4563985 F3
Homo sapiens, Enrichr library PFOCR Pathways 2023

Study: PMC4563985
Set type: genes read from a pathway figure of a published paper
Resource: https://pfocr.wikipathways.org/

Genes (13):
CGAS IRF3 IRF7 JAK1 MAVS PSMB8 RNASEH2A RNASEH2B RNASEH2C SAMHD1 STAT2 TBK1 TYK2
